ECM2
Homo sapiens, miEAA, miRTarBase mature

microRNAs (2):
hsa-miR-877-3p, hsa-miR-98-5p
